GO term: agmatinase activity
Species: Aspergillus nidulans FGSC A4
Database: Gene Ontology annotations
Description: Catalysis of the reaction: agmatine + H2O = putrescine + urea.
Identifier: GO:0008783
Parent terms: is a hydrolase activity, acting on carbon-nitrogen (but not peptide) bonds, in linear amidines
Aspect: molecular function
Evidence codes: IBA biological aspect of ancestor; IEA electronic annotation

Genes annotated directly (3):
- ANIA_07669 (agmatinase): enables, IBA
- ANIA_07488 (agmatinase): enables, IEA
- ANIA_06869 (agmatinase): enables, IBA; IEA
